metanephric mesenchyme development
Rattus norvegicus, Gene Ontology annotations

The biological process whose specific outcome is the progression of a metanephric mesenchyme from an initial condition to its mature state. This process begins with the formation of metanephric mesenchyme and ends with the mature structure. Metanephric mesenchyme is the tissue made up of loosely connected mesenchymal cells in the metanephros.

Identifier: GO:0072075
Parent terms: is a kidney mesenchyme development; part of metanephros development
Child terms with annotated genes: metanephric mesenchyme morphogenesis (3); metanephric mesenchymal cell proliferation involved in metanephros development (2); metanephric mesenchymal cell differentiation (3); metanephric cap development (1)
Aspect: biological process
Evidence codes: IEA electronic annotation; IEP expression pattern; ISO sequence orthology; ISS sequence or structural similarity

Genes annotated directly (6):
- Osr1 (odd-skipped related transcription factor 1): involved in, ISS; ISO
- Pax2 (paired box 2): involved in, ISO
- Pdgfrb (platelet derived growth factor receptor beta): involved in, IEP PMID:10734101
- Six1 (SIX homeobox 1): involved in, IEA; ISO
- Six4 (SIX homeobox 4): involved in, ISO
- Wt1 (WT1 transcription factor): involved in, ISS; ISO

Further genes annotated to more specific terms (4):
- Bmp7 (bone morphogenetic protein 7)
- Shh (sonic hedgehog signaling molecule)
- Smad4 (SMAD family member 4)
- Tcf21 (transcription factor 21)
